ZNF226 (zinc finger protein 226)
Homo sapiens, ChEA3 tissue library, pancreas

Content: genes co-expressed with the factor in samples of this tissue

Co-expressed genes (300):
COA5, TRAPPC2B, FMC1, UQCR11, RBX1, ZNG1E, ANKRD39, IFT20, C19orf73, CHCHD5, ZBED11, CMC1, UQCR10, IDNK, NDUFB2, HSCB, PET100, ACYP2, COX6C, SERF1A, NDUFA2, COX5B, LAMTOR4, PIGP, RNF7,
FAM229B, CHCHD7, SMIM26, DNAJC19, UQCC2, RPAIN, MRPL53, RP11-33B1.1, TRAPPC6A, NDUFB6, ANAPC11, ZSWIM7, HMGN3, MRPS18C, MPLKIP, DMAC1, A1BG, SREK1IP1, MRPL54, SWSAP1, ZNHIT3, TMA7, ZNG1B, ENY2, ZNF576,
UQCC5, NBDY, LIN7B, LSM7, PIN4, IAH1, NDUFB7, ARMCX7P, LSM8, CNTD1, ACOT13, COMMD1, RP11-195F19.5, RP11-49K24.6, RSPH9, RPP21, MTHFD2L, LSM1, MED28, KIF9, NDUFA11, MICOS13, COX17, TTC32, DGUOK,
TMEM60, LENG1, COPS9, LIPT1, MCEE, SPAG16, NDUFAF3, POLR2F, CRYZL1, SMDT1, SS18L2, SRP19, UQCRQ, NDUFA7, DEMA1, DGCR6, NUDCD2, TIMM13, SPDYA, SERF1B, CNBD2, METTL5, GUSBP3, POLR2J, DYNC2LI1,
CCR10, MRPS33, ATOX1, TSTD3P, NDUFS4, IMMP1L, SLC25A26, TRAPPC5, SPACA9, ERVK3-1, ISCA2, WDR83OS, NFU1, MDP1, C8orf44, OCIAD2, SELENOM, CCDC12, COX14, AAMDC, HINT1, HSD11B1L, ATP5PF, SEM1, SMIM19,
MRPL57, FDX2, PEX39, ZNF706, RABAC1, RP11-452N17.1, NDUFS6, CDC26, RP11-434D12.1, METTL23, ATP5F1E, BOLA3, COX7A2, DYNLT2B, NDUFC1, LSM6, HSPB9, TMEM242, MIEN1, BBLN, PIGBOS1, PHPT1, SEC61B, ARL16, BEX2,
TSLIG1, IMMP2L, MAGIX, MORN2, SRA1, WDR83, C22orf39, ALKBH7, C18orf32, ZNF830, CTD-2510F5.6, LSM3, CUTA, IFT25, DPY30, NDUFAF6, TM2D1, RP11-579O24.1, ERLN, MRPL34, RP11-402G3.4, ZNF563, NKAP, TRMT10B, RSBN1L,
PTS, ZNG1C, PHKG1, LRRC74BNL, NDUFS7, USE1, YBEY, CCDC152, FAM133DP, OARD1, NAA38, ACYP1, DCTN3, MTRES1, RIC3, COA3, MTLN, SMIM11, MRPL22, HIGD2A, PLGRKT, TOMM7, C17orf75, KGD4, GADD45GIP1,
MED10, DDTL, SWI5, MRPS21, HOPX, PTRHD1, SPCS1, C12orf57, RPL3P4, TMEM42, NDUFA3, ATG10, GTF2H5, SMIM8, ATP5IF1, ATP6V1F, ZCRB1, DYNLT1, SMIM20, FAM153CP, NDUFA6, CMC2, DDT, PKIB, DUSP28,
MICOS10, TZMP1, CTC-260F20.3, SNAPC5, WASHC3, NDUFB5, ZNHIT1, NDUFA12, UQCC3, SURF2, NDUFB11, NDUFB4, B9D1, IFT43, IFI27L2, ZNF90, GTPBP8, AMZ2P1, FAM162A, ZNF404, MITD1, UXT, FAM218A, DCTN6, MCMDC2,
TBPL1, CEP15, SNRNP35, TCEAL1, IFT22, TATDN3, SELENOH, CIMIP2A, C19orf53, MRPL14, NMRK1, SELENOK, CTD-2006C1.13, LYRM9, NDUFV2, NUPR2, CH17-472G23.2, MRPS25, RP11-208P4.1, CTD-2290C23.1, ZNG1A, EXOG, SMIM29, OXLD1, CTD-2550O8.5,
SCGB2A1, MRPL40, PTRH1, CISD1, DAPL1, RP11-722G7.1, ARIH2OS, COX16, HINT2, ORMDL1, MRPS28, MRPL55, LAMTOR2, CAMTA1, MGST3, POLR2I, C8orf76, SIRT5, SCNM1, VMA22, RP11-193E15.4, TSTD1, RP11-864N7.2, COX6B1, SRI
